Organism: Homo sapiens
Source: Harmonizome dataset CTD Gene-Chemical Interactions
Set type: chemical
Association: gene-chemical associations by manual literature curation
Measurement: association by literature curation

Genes (103):
- ABCA1 (ATP binding cassette subfamily A member 1)
- ABCB11 (ATP binding cassette subfamily B member 11)
- ABCB4 (ATP binding cassette subfamily B member 4)
- ABCC2 (ATP binding cassette subfamily C member 2)
- ABCC4 (ATP binding cassette subfamily C member 4 (PEL blood group))
- ABCD3 (ATP binding cassette subfamily D member 3)
- ACACA (acetyl-CoA carboxylase alpha)
- ACADL (acyl-CoA dehydrogenase long chain)
- ACADVL (acyl-CoA dehydrogenase very long chain)
- ACE (angiotensin I converting enzyme)
- ACOX1 (acyl-CoA oxidase 1)
- ACTA2 (actin alpha 2, smooth muscle)
- ADIPOQ (adiponectin, C1Q and collagen domain containing)
- AKT1 (AKT serine/threonine kinase 1)
- ALDH3A2 (aldehyde dehydrogenase 3 family member A2)
- ALPL (alkaline phosphatase, biomineralization associated)
- APOA1 (apolipoprotein A1)
- APOA2 (apolipoprotein A2)
- APOB (apolipoprotein B)
- APOC3 (apolipoprotein C3)
- APOE (apolipoprotein E)
- BCL2 (BCL2 apoptosis regulator)
- BMAL1 (basic helix-loop-helix ARNT like 1)
- CAT (catalase)
- CCL5 (C-C motif chemokine ligand 5)
- CCN2 (cellular communication network factor 2)
- CD40LG (CD40 ligand)
- CETP (cholesteryl ester transfer protein)
- CGB3 (chorionic gonadotropin subunit beta 3)
- CLOCK (clock circadian regulator)
- CPT2 (carnitine palmitoyltransferase 2)
- CRAT (carnitine O-acetyltransferase)
- CREBBP (CREB binding lysine acetyltransferase)
- CRP (C-reactive protein)
- CYBB (cytochrome b-245 beta chain)
- CYP19A1 (cytochrome P450 family 19 subfamily A member 1)
- CYP1A1 (cytochrome P450 family 1 subfamily A member 1)
- CYP7A1 (cytochrome P450 family 7 subfamily A member 1)
- EDN1 (endothelin 1)
- EHHADH (enoyl-CoA hydratase and 3-hydroxyacyl CoA dehydrogenase)
- FABP1 (fatty acid binding protein 1)
- FADS1 (fatty acid desaturase 1)
- FADS2 (fatty acid desaturase 2)
- FASLG (Fas ligand)
- FASN (fatty acid synthase)
- FGF21 (fibroblast growth factor 21)
- FOS (Fos proto-oncogene, AP-1 transcription factor subunit)
- FSHB (follicle stimulating hormone subunit beta)
- G6PD (glucose-6-phosphate dehydrogenase)
- GPAM (glycerol-3-phosphate acyltransferase, mitochondrial)
- GSR (glutathione-disulfide reductase)
- HDAC3 (histone deacetylase 3)
- HMGCR (3-hydroxy-3-methylglutaryl-CoA reductase)
- HSD11B1 (hydroxysteroid 11-beta dehydrogenase 1)
- ICAM1 (intercellular adhesion molecule 1)
- IFNG (interferon gamma)
- IGF1 (insulin like growth factor 1)
- IL1B (interleukin 1 beta)
- IL6 (interleukin 6)
- INS (insulin)
- JUN (Jun proto-oncogene, AP-1 transcription factor subunit)
- LDHA (lactate dehydrogenase A)
- LEP (leptin)
- LIPC (lipase C, hepatic type)
- LPL (lipoprotein lipase)
- MAPK1 (mitogen-activated protein kinase 1)
- MAPK3 (mitogen-activated protein kinase 3)
- NCF1 (neutrophil cytosolic factor 1)
- NCOA1 (nuclear receptor coactivator 1)
- NCOA2 (nuclear receptor coactivator 2)
- NOS3 (nitric oxide synthase 3)
- NOX4 (NADPH oxidase 4)
- NR1H3 (nuclear receptor subfamily 1 group H member 3)
- NR1I2 (nuclear receptor subfamily 1 group I member 2)
- PCNA (proliferating cell nuclear antigen)
- PCSK9 (proprotein convertase subtilisin/kexin type 9)
- PDK4 (pyruvate dehydrogenase kinase 4)
- PLTP (phospholipid transfer protein)
- POLR2A (RNA polymerase II subunit A)
- POR (cytochrome p450 oxidoreductase)
- PPARA (peroxisome proliferator activated receptor alpha)
- PPARD (peroxisome proliferator activated receptor delta)
- PPARG (peroxisome proliferator activated receptor gamma)
- RELA (RELA proto-oncogene, NF-kB subunit)
- RXRA (retinoid X receptor alpha)
- RXRB (retinoid X receptor beta)
- RXRG (retinoid X receptor gamma)
- SCAP (SREBF chaperone)
- SCD (stearoyl-CoA desaturase)
- SELE (selectin E)
- SERPINE1 (serpin family E member 1)
- SLC27A2 (solute carrier family 27 member 2)
- SLCO1B1 (solute carrier organic anion transporter family member 1B1)
- SMPD1 (sphingomyelin phosphodiesterase 1)
- SMPD2 (sphingomyelin phosphodiesterase 2)
- SOAT1 (sterol O-acyltransferase 1)
- SOD1 (superoxide dismutase 1)
- SPP1 (secreted phosphoprotein 1)
- SREBF1 (sterol regulatory element binding transcription factor 1)
- TGFB1 (transforming growth factor beta 1)
- TNF (tumor necrosis factor)
- VCAM1 (vascular cell adhesion molecule 1)
- XDH (xanthine dehydrogenase)

Set: Bezafibrate
Link: http://ctdbase.org/detail.go?type=chem&acc=D001629
